Organism: Homo sapiens
Source: ChEA3, Enrichr query co-occurrence library
Content: the 300 genes that most often appear with the factor in gene lists submitted for enrichment analysis

Co-occurring genes (299):
POLR1B, BHLHE40, ITM2C, NCOA3, MRPS7, POLR1G, SRCAP, LRIG1, AURKB, CTDSP2, RBM39, HNRNPU, MRPS12, EGR1, JUN, TFAM, EPRS1, PDPK1, NR5A1, DDR2, FANCA, MYC, SRSF1, ZCCHC3, COLEC11,
SRSF7, RRS1, NUCLEOLIN, GNPDA1, CISD2, GTPBP4, SMIM29, RIOK2, FEM1C, HOOK2, H2AX, MCL1, PRNP, IRF2BP2, SFPQ, JUNB, BCLAF1, SLC7A6OS, CDKN1B, PNN, EXOSC4, NOP58, DDX21, LUC7L3, CDKN2AIP,
DDIT4, NAP1L1, ID2, BRD2, PIGU, GTF2B, POLR2A, NOL7, NOP56, YTHDC1, HMGB2, FOS, PPP1R10, MRPL41, DHX8, PCF11, PRPF38B, UTP3, HNRNPA2B1, MFAP1, CTCF, SF3B1, RPS6, DNPEP, HECA,
HEXIM1, PPP1R15A, MCM3, CEBPB, PKN1, POPDC1, GADD45B, SUZ12, TSR2, CNGB1, MPHOSPH10, NUFIP2, SLC38A2, SRSF3, MLF2, VRK1, PSMB1, PLPPR3, CIRBP, MEPCE, CITED2, PMPCB, RPS6KB1, DHX15, SAFB,
CD55, MCM6, RPL12, SNIP1, OSER1, DHX9, ADM, RBM14, SMC3, CHPT1, ZNF148, RPL31, PXDN, RANBP2, TAF15, RSL1D1, POLR2D, RPL9, HNRNPA1, ZFP36L2, NR3C1, TMPO, PAICS, AATF, RHOB,
GBE1, TRAF3, LYAR, CEBPZ, BUB3, BYSL, NOLC1, RNF113A, ATP6V1B2, ASF1A, CSTF3, BRCA1, EIF4A3, POLR1C, NSMCE4A, GDF15, ATF3, DDOST, SUPT6H, LIG3, MAX, SON, FEN1, CAT, EFNA2,
CCT6A, SLTM, DKC1, NFKBIA, ATF4, IER3, TWNK, SMNDC1, THBS1, TXNIP, PRPF38A, GADD45A, AGO2, WDR33, ZNF622, PSMG2, PCNA, DNTTIP2, SMARCA5, CBX1, SRSF2, SUPT16H, SEPHS2, ORC5, SMC4,
MCM2, HNRNPR, RBBP6, EEF2, CDK12, SLC22A5, PSMC6, CHEK2, RSRC2, RPS13, TMEM97, H1-2, CCDC86, MRPL9, PSMC3IP, ZC3H18, HSPA5, TOP1, POLR1E, TERF2IP, HSPA8, SGK1, ARID4B, MCM4, SRRM2,
PMAIP1, NXF1, NAT9, NUCKS1, RPL4, RPL14, HNRNPK, WDR89, N4BP2, FAHD1, SYF2, TRA2B, RFC4, TAF7, EIF6, TLCD1, CDAN1, FNBP4, XRN2, ERRFI1, U2AF2, ZFP36, IGF2BP3, BTG1, HNRNPC,
RAD21, RRP15, TIMM10, ZRANB2, PPP1R8, SRRT, SQSTM1, NLE1, PRP4K, TBCC, KMT5B, CDCA5, IRF2BPL, ZBTB44, MAT2B, CCN2, AHCTF1, VIM, AURKA, HNRNPD, MCM7, MCM5, ILF3, ARID5B, NOP16,
PRKCSH, YRDC, MAT2A, MTHFD2, LTV1, SLU7, VMP1, KPNB1, YY1, PAK1IP1, CELSR1, CWC22, CCNA2, PNISR, RPL11, TRIM28, HMOX1, ORC6, PSMD11, GNL3, CCT5, TRIB1, ABCB1, CHAF1A, LCOR,
CDC50A, UBE2E1, CXCR4, IER5, NOL6, FBL, WEE1, TSC22D3, DUSP6, FASN, NUP153, DDX18, NOP14, HSPB1, IRS2, RPS25, PHLDA1, DDIT3, NSRP1, TOP2A, RRM2, RBM25, ZNF207, VPS13B

Transcription factor: ZNF830 (zinc finger protein 830)
